Set: Atelectasis MP:0001177
Species: Mus musculus
Database: Enrichr library MGI Mammalian Phenotype Level 4 2024
Set type: genes associated with a phenotype
Resource: http://www.informatics.jax.org/

Genes (79):
Abca12, Abca3, Ada, Adra2b, Atp23, Bpnt2, Celsr3, Cftr, Ctcf, Cxcr4, Cyld, Cyp1a2, Dhcr7, Dmrt2, Dock1, Dppa4, Ecel1, Egfr, Eln, Epas1, Fbxw8, Foxc2, Gad1, Gcn1, Grin1,
Gyg1, Hck, Hells, Hmgb1, Hoxa5, Hspa5, Igf1r, Irx1, Kcnq2, Kdm6a, Kif5a, Lox, Lpcat1, Lpl, Lrp2, Lrp4, Ltbp4, Lyst, Man1a2, Mapk6, Mapk8ip3, Mcrip1, Ndst1, Nfib, Nmnat2,
Nr3c1, Oga, Pcnt, Pdgfa, Pdpn, Plagl1, Plxnd1, Polb, Prop1, Ptges3, Pth1r, Pthlh, Rcn3, Sc5d, Sftpb, Slc12a5, Slc5a3, Slit3, Spag17, Stk40, Syne1, Tgfb2, Tgfb3, Th, Trex1,
Trps1, Tshz3, Vegfa, Wfdc2
